Factor: PRDM10 (PR/SET domain 10) (part 3 of 4)
Species: Homo sapiens
Database: GTRD 20.06
Method: at least one ChIP-seq meta-cluster of the factor in the promoter, -1000 to +100 bp from the transcription start site

Bound genes, continued:
IGHV1-3, IGHVII-28-1, IGHVII-30-21, IGHVII-51-2, IGLV10-54, IGLV5-45, IGLVI-68, IGSF1, IGSF21, IGSF8, IGSF9, IK, IKBIP, IKBKB, IKBKB-DT, IKBKE-AS1, IKBKG, IL10RB, IL11RA, IL15RA, IL17RA, IL17RB, IL17REL, IL20RA, IL23A,
IL2RB, IL34, IL40, IL5, IL6R, IL6ST, IL7, ILDR2, ILF3, ILF3-DT, ILK, ILRUN, ILRUN-AS1, IMP3, IMPDH1, IMPDH2, INAVA, INCA1, INF2, ING1, ING2, INHA, INHBA-AS1, INHBE, INIP,
INKA2, INKA2-AS1, INO80, INO80B, INO80B-WBP1, INO80C, INPP4B, INPP5D, INPP5J, INSM1, INSRR, INSYN1, INTS12, INTS13, INTS14, INTS2, INTS3, INTS4, INTS6, INTS6-AS1, INVS, IP6K2, IPMK, IPO11, IPO13,
IQANK1, IQCE, IQCH, IQCN, IQGAP2, IQGAP3, IQSEC1, IQUB, IRAK2, IREB2, IRF2BP1, IRF2BP2, IRF2BPL, IRF3, IRF4, IRF5, IRF5P1, IRF6, IRF7, IRF8, IRF9, IRX5, ISG15, ISG20, ISG20L2,
ISLR2, ISM1, ISOC1, IST1, ISYNA1, ITCH, ITFG2, ITGA1, ITGA2, ITGA2B, ITGA3, ITGA7, ITGA9, ITGA9-AS1, ITGAE, ITGAM, ITGB1, ITGB1-DT, ITGB3BP, ITGB5, ITGB8, ITLN2, ITM2A, ITPA, ITPKA,
ITPKB, ITPR2, ITPRID2, ITPRIPL2, ITSN1, ITSN2, IVNS1ABP, IWS1, JADE1, JADE2, JAG2, JAKMIP1, JAKMIP2, JARID2, JARID2-AS1, JAZF1, JCAD, JDP2, JKAMP, JMJD1C, JMJD4, JMJD6, JOSD1, JOSD2, JPT1,
JPT2, JPX, JRKL, JUN, JUP, KAAG1, KANK1, KANSL1, KANSL1-AS1, KANSL2, KANSL3, KARS1, KAT14, KAT2B, KAT5, KAT6A, KAT6B, KATNAL1, KAZALD1, KAZALD1-DT, KAZN, KBTBD11-OT1, KBTBD2, KBTBD3, KBTBD4,
KBTBD7, KBTBD8, KCNA4, KCNA6, KCNA6-AS1, KCNAB1, KCNAB2, KCNB1, KCNC3, KCNC4, KCNH3, KCNH5, KCNH8, KCNIP2, KCNIP2-AS1, KCNJ10, KCNJ11, KCNJ2, KCNJ2-AS1, KCNJ4, KCNJ5, KCNK1, KCNK10, KCNK13, KCNK2,
KCNK6, KCNN1, KCNN2, KCNN3, KCNQ1OT1, KCNT2, KCTD1, KCTD10, KCTD12, KCTD13, KCTD15, KCTD16, KCTD17, KCTD19, KCTD2, KCTD20, KCTD5, KCTD7, KCTD9, KDELR1, KDELR2, KDM1A, KDM1B, KDM2B, KDM3A,
KDM4A, KDM4C, KDM6A, KDM6B, KDM8, KDSR, KEAP1, KEL, KHDC1, KHDC1-AS1, KHDC4, KHDRBS3, KIAA0040, KIAA0319, KIAA0408, KIAA0513, KIAA0586, KIAA0753, KIAA0930, KIAA1191, KIAA1328, KIAA1586, KIAA1958, KIAA2012, KIAA2013,
KICS2, KIF12, KIF13A, KIF16B, KIF1A, KIF1B, KIF1C, KIF20A, KIF21B, KIF22, KIF23, KIF23-AS1, KIF25, KIF2A, KIF2C, KIF3B, KIF3C, KIF9, KIFAP3, KIFC2, KIFC3, KITLG, KLC1, KLF13, KLF5,
KLF6, KLF7, KLHDC8A, KLHDC8B, KLHDC9, KLHL10, KLHL14, KLHL2, KLHL22, KLHL24, KLHL25, KLHL26, KLHL28, KLHL32, KLHL33, KLHL5, KLHL7, KLK10, KLK8, KLKP1, KLRK1-AS1, KMT2A, KMT2B, KMT2C, KMT2E,
KMT5A, KMT5B, KMT5C, KNSTRN, KNTC1, KPNA3, KPNA4, KPNA6, KRABD2, KRABD3, KRABD5, KRAS, KREMEN2, KRT10, KRT10-AS1, KRT18, KRT18P12, KRT18P55, KRT19, KRT7, KRT7-AS, KRT75, KRT8, KRTAP5-14P, KRTAP5-4,
KRTCAP3, KSR1, KTN1, KTN1-AS1, KYAT1, KYAT3, L2HGDH, L34079.3, L3HYPDH, L3MBTL3, L3MBTL4, LACTB, LAMA3, LAMA5, LAMB1, LAMB2, LAMC2, LAMP1, LAMTOR3, LAMTOR5-AS1, LANCL2, LARP1, LARP1B, LARP4, LARP6,
LARP7, LASP1, LAYN, LBH, LBHD1, LBR, LBX1-AS1, LCE1E, LCK, LCLAT1, LCMT1-AS2, LCORL, LCP1, LDB1, LDB3, LDLR, LDLRAD3, LDLRAP1, LEAP2, LEF1, LEFTY2, LEMD2, LEMD3, LENG8, LEPR,
LEPROT, LETM1, LETM2, LETR1, LGALS1, LGALS8, LGALS8-AS1, LGALSL, LGI1, LGI4, LGMN, LGR5, LGR6, LHFPL5, LHPP, LHX1, LHX1-DT, LHX9, LIAS, LIF-AS2, LIG1, LIG3, LIMCH1, LIMD1, LIMD2,
LIMK1, LIMK2, LIMS1, LIMS2, LIN28B, LIN28B-AS1, LIN54, LIN7A, LIN7B, LIN9, LINC00240, LINC00324, LINC00339, LINC00355, LINC00454, LINC00467, LINC00609, LINC00620, LINC00626, LINC00629, LINC00632, LINC00665, LINC00856, LINC00869, LINC00870,
LINC00881, LINC00910, LINC00921, LINC00933, LINC00937, LINC00941, LINC00957, LINC01011, LINC01089, LINC01128, LINC01132, LINC01134, LINC01144, LINC01145, LINC01215, LINC01227, LINC01231, LINC01234, LINC01249, LINC01257, LINC01267, LINC01275, LINC01285, LINC01305, LINC01315,
LINC01336, LINC01342, LINC01366, LINC01409, LINC01433, LINC01484, LINC01531, LINC01547, LINC01562, LINC01586, LINC01600, LINC01607, LINC01619, LINC01629, LINC01679, LINC01703, LINC01739, LINC01750, LINC01756, LINC01778, LINC01779, LINC01823, LINC01833, LINC01844, LINC01852,
LINC01890, LINC01929, LINC01944, LINC01973, LINC01989, LINC01993, LINC02003, LINC02014, LINC02018, LINC02026, LINC02029, LINC02076, LINC02098, LINC02172, LINC02202, LINC02240, LINC02289, LINC02292, LINC02321, LINC02352, LINC02356, LINC02391, LINC02403, LINC02453, LINC02482,
LINC02523, LINC02572, LINC02577, LINC02583, LINC02593, LINC02608, LINC02609, LINC02614, LINC02615, LINC02643, LINC02652, LINC02654, LINC02709, LINC02722, LINC02749, LINC02753, LINC02761, LINC02762, LINC02833, LINC02862, LINC02864, LINC02870, LINC02901, LINC02927, LINC02944,
LINC02961, LINC02981, LINC02983, LINC02985, LINC02987, LINC03014, LINC03015, LINC03033, LINC03046, LINC03057, LINC03122, LINC03126, LINC03140, LINC03143, LINC03146, LINC03235, LINGO1, LINGO1-AS2, LINS1, LIPE, LIPT2-AS1, LITAF, LITATS1, LIX1L-AS1, LLGL1,
LLGL2, LLPH, LMAN1, LMAN1L, LMBR1, LMBRD1, LMBRD2, LMF1, LMF2, LMNA, LMNB1, LMNB1-DT, LMNB2, LMNTD2, LMO1, LMO4, LMTK1, LNC-LBCS, LNCOC1, LNPEP, LNX2, LOC100128093, LOC100129434, LOC100287808, LOC100288803,
LOC100419928, LOC100420247, LOC100421116, LOC100500719, LOC100506235, LOC100996437, LOC101926907, LOC101926948, LOC101927164, LOC101927495, LOC101927608, LOC101927609, LOC101927702, LOC101928295, LOC101928450, LOC101928893, LOC101929073, LOC101929269, LOC101929305, LOC101929408, LOC101929609, LOC101929698, LOC101930100, LOC102723305, LOC105274304,
LOC105369167, LOC105370047, LOC105370103, LOC105370185, LOC105370532, LOC105370792, LOC105370921, LOC105370941, LOC105371129, LOC105371574, LOC105371712, LOC105371735, LOC105371899, LOC105372165, LOC105372430, LOC105372480, LOC105372703, LOC105372710, LOC105372969, LOC105373888, LOC105374768, LOC105375888, LOC105376805, LOC105376944, LOC105377134,
LOC105378933, LOC105379342, LOC107984948, LOC107985020, LOC107985433, LOC107985532, LOC107985579, LOC112268270, LOC124900217, LOC124900256, LOC124900275, LOC124900409, LOC124900414, LOC124900430, LOC124900464, LOC124901405, LOC124902629, LOC124902847, LOC124902923, LOC124903031, LOC124903037, LOC124903398, LOC124903629, LOC124903670, LOC124903852,
LOC124903931, LOC124904522, LOC124904542, LOC124904613, LOC124904631, LOC124904642, LOC124904668, LOC124904695, LOC124904721, LOC124904795, LOC124904809, LOC124904890, LOC124905040, LOC124905119, LOC124905716, LOC124906712, LOC283683, LOC284788, LOC389199, LOC392266, LOC400622, LOC613206, LOC642361, LOC646548, LONRF1,
LONRF3, LOXL1-AS1, LOXL3, LPAR2, LPAR3, LPAR5, LPCAT1, LPCAT4, LPIN2, LPIN3, LPP, LPXN, LRCH2, LRCH3, LRCH4, LRFN2, LRIG2, LRIG2-DT, LRIG3, LRIG3-DT, LRP1, LRP10, LRP12, LRP2BP-AS1, LRP3,
LRP4-AS1, LRP6, LRPPRC, LRR1, LRRC10B, LRRC20, LRRC23, LRRC27, LRRC28, LRRC3, LRRC3-DT, LRRC37A, LRRC37A11P, LRRC37A17P, LRRC37A3, LRRC37A5P, LRRC41, LRRC42, LRRC45, LRRC47, LRRC49, LRRC4B, LRRC52, LRRC59, LRRC61,
LRRC63, LRRC71, LRRC75A, LRRC75B, LRRC77P, LRRC8A, LRRC8C, LRRC8C-DT, LRRC8D, LRRC8E, LRRC9, LRRFIP2, LRRK2, LRRTM4, LRWD1, LSG1, LSM11, LSM12, LSM14B, LSM2, LSM5, LSM7, LSMEM2, LSR, LTA4H,
LTB4R, LTBP1, LTBP2, LTBP3, LTBP4, LTC4S, LTK, LTN1, LTO1, LTV1, LUARIS, LUC7L, LURAP1L, LUZP1, LUZP4P1, LY6S-AS1, LYL1, LYN, LYPD3, LYPD6, LYPLA2, LYPLAL1, LYPLAL1-DT, LYRM1, LYRM4,
LYRM9, LYSET, LYSMD2, LZTR1, LZTS2, LZTS3, MACF1, MACO1, MAD2L2, MADD, MAEA, MAEL, MAF, MAFF, MAFG, MAFTRR, MAGEB2, MAGEC2, MAGED2, MAGEE1, MAGEF1, MAGI1, MAGI2, MAGI2-AS3, MAGI3,
MAGIX, MAGOH, MAGOH-DT, MAGOHB, MAGT1, MAHAC, MAIP1, MAK16, MALSU1, MALT1, MAML3, MAN1A1, MAN1C1, MAN2A2, MAN2B1, MAN2B2, MAN2C1, MANBAL, MANCR, MANEAL, MANF, MAOA, MAP1A, MAP1LC3B, MAP1S,
MAP2K1, MAP2K2, MAP2K3, MAP3K10, MAP3K11, MAP3K12, MAP3K13, MAP3K15, MAP3K2, MAP3K2-DT, MAP3K21, MAP3K3, MAP3K4, MAP3K4-AS1, MAP3K5, MAP3K6, MAP3K7, MAP3K7CL, MAP3K8, MAP3K9, MAP3K9-DT, MAP4, MAP4K1, MAP4K2, MAP4K3,
MAP4K3-DT, MAP4K4, MAP6D1, MAP7D1, MAPK1, MAPK10, MAPK11, MAPK12, MAPK6, MAPK6-DT, MAPK7, MAPK8IP1, MAPK8IP3, MAPKAPK2, MAPKAPK3, MAPKAPK5, MAPKAPK5-AS1, MAPKBP1, MAPRE3, MAPT, MARCHF1, MARCHF10, MARCHF10-DT, MARCHF6, MARCHF6-DT,
MARCKS, MARCKSL1, MARF1, MARK2, MARK3, MARK4, MARS1, MARVELD1, MAST1, MAST4, MAT1A, MAT2A, MATK, MATN1, MATN1-AS1, MATR3, MAVS, MAX, MAZ, MBD1, MBD2, MBD4, MBD6, MBLAC2, MBNL1,
MBOAT1, MBOAT7, MBTD1, MBTPS1, MCC, MCCC1, MCCD1, MCEE, MCFD2, MCHR2-AS1, MCM10, MCM3AP, MCM4, MCM7, MCM8-AS1, MCOLN1, MCOLN3, MCPH1, MCPH1-DT, MCRIP1, MCTP2, MCTS1, MCU, MCUB, MDC1,
MDFIC, MDH1, MDH1B, MDK, MDM2, MDM4, ME1, MEAF6, MEAK7, MECOM, MECP2, MECR, MED10, MED11, MED12, MED12L, MED13, MED14, MED15, MED19, MED23, MED24, MED25, MED26, MED29,
MED6, MED7, MEF2A, MEF2C, MEF2D, MEGF10, MEGF11, MEGF8, MEI1, MEIG1, MEIS1, MEIS2, MEIS3, MEN1, MEOX1, MEPCE, MERTK, MESD, MET, METAP1, METAP1D, Metazoa_SRP, METRN, METRNL, METTL15,
METTL18, METTL21A, METTL22, METTL23, METTL25B, METTL2B, METTL4, METTL9, MEX3A, MEX3B, MFAP4, MFGE8, MFN2, MFNG, MFSD1, MFSD11, MFSD12, MFSD2A, MGAT1, MGAT4B, MGAT5, MGAT5B, MGC16275, MGLL, MGME1,
MGRN1, MGST1, MGST3, MHENCR, MIA2, MIA2-AS1, MIA3, MIAT, MIATNB, MIB1, MICA, MICA-AS1, MICAL2, MICAL3, MICALL1, MICB, MICOS10, MICU3, MID2, MIDEAS, MIDN, MIEF1, MIEF2, MIGA1, MIGA2,
MINCR, MINDY1, MINDY4, MINK1, MINPP1, MIP, MIR1250, MIR1258, MIR1268B, MIR1289-1, MIR1302-3, MIR130AHG, MIR1470, MIR1538, MIR181A2HG, MIR182, MIR191, MIR193B, MIR210, MIR210HG, MIR2117HG, MIR22HG, MIR23A, MIR27A, MIR301B,
MIR3158-2, MIR3181, MIR3199-2, MIR31HG, MIR320A, MIR325HG, MIR3613, MIR3617, MIR3659HG, MIR3661, MIR3662, MIR3667HG, MIR378D2HG, MIR3913-1, MIR425, MIR4271, MIR4289, MIR4434, MIR4466, MIR4482, MIR4487, MIR4488, MIR4500HG, MIR4510, MIR4512,
MIR4522, MIR4530, MIR4634, MIR4638, MIR4645, MIR4659A, MIR4665, MIR4706, MIR4710, MIR4716, MIR4733, MIR4749, MIR4757, MIR4777, MIR4790, MIR4799, MIR4802, MIR4999, MIR5094, MIR5191, MIR548AU, MIR5696, MIR5708, MIR575, MIR583,
MIR587, MIR6068, MIR6089, MIR6124, MIR616, MIR638, MIR6512, MIR6720, MIR6790, MIR6854, MIR6892, MIR7-3, MIR7-3HG, MIR7845, MIR7974, MIR99AHG, MIRLET7IHG, MISFA, MISO1, MITD1, MITF, MIX23, MKI67, MKKS, MKLN1,
MKLN1-AS, MKNK1, MKRN1, MKRN2, MKRN2OS, MLEC, MLH1, MLLT10, MLLT6, MLST8, MLX, MLXIP, MMACHC, MMADHC, MME, MMEL1, MMP13, MMP15, MMP16, MMP25, MMRN2, MMUT, MN1, MNAT1, MNS1,
MNT, MNX1, MOB1A, MOB1B, MOB4, MOCS2, MOCS2-DT, MOCS3, MOK, MON1B, MORC3, MORF4L1, MORN1, MORN2, MORN4, MORN5, MOSPD1, MOSPD3, MOV10, MOV10L1, MPC2, MPDU1-AS1, MPDZ, MPG, MPHOSPH6,
MPLKIP, MPND, MPP2, MPP3, MPP7, MPPED2, MPRIP, MPST, MPV17, MRAS, MRC2, MRE11, MRFAP1, MRFAP1L2, MRM1, MRNIP, MRO, MROH8, MRPL1, MRPL11, MRPL12, MRPL19, MRPL24, MRPL27, MRPL28,
MRPL2P1, MRPL30, MRPL34, MRPL39, MRPL4, MRPL40, MRPL41, MRPL42, MRPL44, MRPL45, MRPL46, MRPL47, MRPL49, MRPL51, MRPL53, MRPL54, MRPL55, MRPL57, MRPL9, MRPS10, MRPS11, MRPS17, MRPS18B, MRPS23, MRPS24,
MRPS26, MRPS27, MRPS31, MRPS31P5, MRPS33, MRPS9-AS1, MRTFA, MRTO4, MSANTD2, MSANTD2-AS1, MSANTD3, MSH3, MSH5, MSI1, MSI2, MSL1, MSL2, MSL3, MSLN, MSLNL, MSRB2, MST1, MSX1, MT1X, MTA2,
MTA3, MTAP, MTARC1, MTBP, MTCH1, MTCH2, MTCL1, MTCL2, MTCO3P16, MTCP1, MTDH, MTERF3, MTERF4, MTF2, MTFP1, MTFR1L, MTFR2, MTHFD2, MTHFR, MTIF3, MTLN, MTM1, MTMR1, MTMR10, MTMR14,
MTMR2, MTMR3, MTMR4, MTNAP1, MTND5P27, MTO1, MTPN, MTREX, MTRF1L, MTRFR, MTRR, MTSS1, MTURN, MTUS1, MUC12-AS1, MUC13, MUC4, MUL1, MUS81, MVB12A, MVB12B, MVP, MX1, MXD3, MXI1,
MXRA8, MYADM, MYB, MYBL2, MYBPC2, MYBPHL, MYCBP, MYCBP2, MYCL, MYCN, MYCNOS, MYCNUT, MYD88, MYDGF, MYEF2, MYEOV, MYG1, MYH10, MYH11, MYH9, MYL11, MYL12-AS1, MYL12A, MYL12B, MYL3,
MYL5, MYL6, MYL6B, MYL6B-AS1, MYO15A, MYO15B, MYO18A, MYO19, MYO1A, MYO1B, MYO1B-AS1, MYO1C, MYO1D, MYO3A, MYO5B, MYO5C, MYO6, MYO9A, MYO9B, MYOF, MYORG, MYPOP, MYSM1, MYT1, MZT2B,
N4BP2L1, N4BP2L2, N4BP3, NAA11, NAA38, NAA40, NAA50, NAA50P2, NAA60, NAAA, NAALADL2, NAB1, NAB2, NABP2, NACA, NACAD, NADK, NADK2, NAF1, NAGK, NAGLU, NAGPA, NAIF1, NALCN, NALT1,
NANOS3, NAP1L4, NAPA, NAPB, NAPEPLD, NARF, NARF-AS2, NAT10, NAT14, NAT9, NAV1, NAV2, NAXD, NBDY, NBEA, NBEAL1, NBN, NBPF1, NBPF11, NBPF12, NBPF14, NBPF19, NBPF3, NBPF9, NBR2,
NCAM1, NCAM1-AS2, NCAPD2, NCAPG, NCAPG2, NCAPH, NCAPH2, NCBP1, NCBP2L, NCEH1, NCK1-DT, NCK2, NCKAP1, NCKAP1L, NCKAP5L, NCLN, NCOA2, NCOR2, NCR1, NCR3LG1, NCSTN, NDC1, NDC80, NDE1, NDEL1,
NDFIP2, NDFIP2-AS1, NDOR1, NDRG1, NDRG2, NDRG3, NDRG4, NDST1, NDST2, NDUFA10, NDUFA13, NDUFA2, NDUFA6, NDUFA6-DT, NDUFA7, NDUFA9, NDUFAF1, NDUFAF3, NDUFAF5, NDUFAF6, NDUFAF8, NDUFB1, NDUFB10P2, NDUFB2, NDUFB3,
NDUFB4P8, NDUFB5, NDUFB7, NDUFB8, NDUFC1, NDUFS3, NDUFS7, NDUFS8, NDUFV2-AS1, NDUFV3, NEAT1, NECAP2, NECTIN1, NECTIN2, NECTIN3, NECTIN4, NEDD4L, NEDD8, NEDD9, NEFH, NEIL2, NEK2, NEK5, NEK6, NEK9,
NEMF, NEMP1, NEMP2, NEMP2-DT, NEO1, NEPRO-AS1, NEU1, NEU3, NEURL1, NEURL4, NEXN, NF1, NFASC, NFAT5, NFATC1, NFATC2, NFATC2IP, NFATC4, NFE2L1, NFE2L1-DT, NFE2L2, NFIA, NFIA-AS1, NFIB, NFIC,
NFILZ, NFIX, NFKB1, NFKB2, NFKBIA, NFKBIB, NFKBID, NFKBIL1, NFKBIZ, NFU1, NFX1, NFXL1, NFYA, NFYC, NGDN, NGEF, NGFR, NGLY1, NGRN, NHEJ1, NHLRC4, NHP2, NHS, NHSL1, NHSL3,
NIBAN1, NIBAN2, NIF3L1, NIFK, NIFK-AS1, NIM1K, NIN, NIP7, NIPA1, NIPAL3, NIPBL, NIPSNAP1, NIPSNAP2, NIPSNAP3B, NISCH, NIT1, NKAIN2, NKAP, NKAPD1, NKD1, NKIRAS1, NKIRAS2, NKRF, NKTR, NKX2-2,
NKX3-1, NLGN1, NLGN2, NLK, NLRC5, NLRP1, NMD3, NME1, NME1-NME2, NME2, NME3, NME4, NME5, NME7, NMRAL1, NMRK1, NMT1, NMU, NOC3L, NOC4L, NOCT, NOD1, NOG, NOL3, NOL4,
NOL4L, NOL8, NOLC1, NOMO3, NONO, NOP10, NOP56, NOP58, NOS3, NOSIP, NOTCH2, NOTCH2NLA, NOTCH4, NOTUM, NOVA1, NOVA1-DT, NOX3, NOXO1, NPAS1, NPAS3, NPAT, NPBWR2, NPHP3, NPHP3-ACAD11, NPHS1,
NPLOC4, NPM3, NPNT, NPRL3, NPTX1, NQO2, NR1D1, NR1D2, NR1H2, NR1H3, NR2C2, NR2E1, NR2F1, NR2F2, NR2F6, NR3C1, NR4A2, NR5A1, NR6A1, NRAS, NRAV, NRBP1, NRBP2, NRDC, NRDE2,
NREP, NRG2, NRG4, NRIP1, NRIP3-DT, NRL, NRM, NRN1, NRP1, NRSN2, NRSN2-AS1, NRXN3, NSD2, NSD3, NSG1, NSL1, NSMCE1, NSMCE1-DT, NSMCE2, NSMCE3, NSRP1, NSUN3, NSUN4, NSUN6, NT5C2,
NT5C3A, NT5C3B, NT5DC1, NT5DC2, NT5DC3, NTHL1, NTN3, NTN4, NTNG2, NTRK1, NTS, NUB1, NUBP1, NUBPL, NUCB2, NUCLEOLIN, NUDC, NUDT12, NUDT15, NUDT16, NUDT16-DT, NUDT16L1, NUDT16L2P, NUDT19, NUDT3,
NUDT4, NUDT5, NUDT8, NUDT9, NUMA1, NUMBL, NUP153, NUP155, NUP188, NUP214, NUP37, NUP43, NUP54, NUP62, NUP93, NUP98, NUS1, NUTF2, NUTM1, NUTM2B-AS1, NVL, NXF1, NXN, NXPH2, OAF,
OARD1, OAS3, OASL2P, OAT, OAZ3, OBI1-AS1, OBSCN-AS1, OBSL1, OCEL1, OCIAD2, OCM, ODAD1, ODAD4, ODAPH, ODF4, ODR4, OGA, OGDH, OGFOD2, OGG1, OGT, OLFM1, OLFML2B, OLIG1, ONECUT1,
ONECUT2, ONECUT3, OPA1, OPA3, OPN3, OPN4, OPTN, OR2I1, ORAI3, ORC5, ORC6, ORMDL1, ORMDL2, OSBP, OSBP2, OSBPL10, OSBPL1A, OSBPL3, OSBPL5, OSBPL9, OSGEP, OSGIN2, OSMR, OST4, OSTM1,
OTOP2, OTP, OTUB1, OTUB2, OTUD1, OTUD3, OTUD4, OTUD5, OTULIN, OTULIN-DT, OVOL2, OVOL3, OVOS2P, OXCT1, OXNAD1, OXR1, OXSM, OXSR1, OXTR, P2RY14, P3H3, P3H4, P4HA2-AS1, PA2G4, PABPC1,
PABPC4L, PABPN1, PACRG, PACRG-AS2, PACRGL, PACS1, PACSIN1, PACSIN2, PACSIN3, PAF1, PAFAH1B2, PAFAH1B3, PAGE1, PAGR1, PAICS, PAIP2, PAK1, PAK1IP1, PAK2, PALD1, PALLD, PALM, PALM2, PALM2AKAP2, PALM3,
PALMD, PAMR1, PAN2, PANK1, PANK1-AS1, PANK3, PANK4, PANX1, PAOX, PAPOLA, PAQR4, PAQR7, PAQR9, PAQR9-AS1, PARD6A, PARG, PARK7, PARL, PARN, PARP1, PARP11, PARP2, PARP6, PARP9, PARPBP,
PASK, PATJ, PATZ1, PAX8, PAX8-AS1, PAXBP1-AS1, PAXIP1, PAXIP1-DT, PBDC1, PBX1, PBX2, PBX3, PCAT19, PCBD1, PCBD2, PCBP1, PCBP1-AS1, PCBP2, PCBP4, PCCA, PCCB, PCDH15, PCDH7, PCDH8, PCDHAC2,
PCED1A, PCED1B, PCGF1, PCGF2, PCGF3-AS1, PCGF5, PCK1, PCK2, PCLAF, PCM1, PCMTD1, PCMTD2, PCNT, PCNX1, PCNX2, PCNX3, PCNX4, PCNX4-DT, PCOLCE, PCOLCE-AS1, PCOLCE2, PCP4L1, PCSK1, PCSK2, PCSK4,
PCSK7, PCSK9, PCTP, PCYOX1, PCYOX1L, PCYT1A, PDCD1, PDCD10, PDCD4, PDCD6, PDCD6IP, PDCD6IPP2, PDCL3, PDE11A, PDE1A, PDE1B, PDE2A, PDE4A, PDE4B, PDE4C, PDE4D, PDE4DIP, PDE6D, PDE6G, PDE8A,
PDE9A, PDF, PDGFRB, PDIA3, PDIA4, PDIA5, PDIA6, PDIK1L, PDK1, PDK2, PDLIM5, PDLIM7, PDP1, PDP2, PDPR, PDPR2P, PDS5B, PDSS2, PDXDC1, PDXDC2P, PDXDC2P-NPIPB14P, PDXK, PDXP, PDZD2, PDZD7,
PDZD8, PEA15-AS1, PEAK1, PEAR1, PEG10, PELI2, PELO, PEMT, PER1, PER2, PET100, PET117, PEX10, PEX11G, PEX13, PEX14, PEX2, PEX26, PEX3, PEX39, PEX6, PEX7, PFAS, PFDN1, PFDN2,
PFDN4, PFKFB2, PFKFB3, PFKFB3-AS1, PFKM, PFKP, PFN1, PGAM1, PGAP1, PGAP2, PGAP4, PGBD1, PGBD2, PGBD5, PGF, PGGT1B, PGK1, PGLS-DT, PGLYRP2, PGM3, PGM5P2, PGR, PGRMC2, PGS1, PHACTR1,
PHACTR2, PHACTR3, PHACTR4, PHAF1, PHB1, PHC1, PHC2, PHETA1, PHF1, PHF11, PHF12, PHF13, PHF19, PHF2, PHF21A, PHF21B, PHF23, PHF24, PHF3, PHF7, PHF8, PHKA2, PHKB, PHKG2, PHLDA3,
PHLDB1, PHLDB2, PHLPP2, PHOSPHO1, PHRF1, PHTF1, PHYH, PHYHD1, PI4KA, PIANP, PIAS1, PIAS4, PICALM, PIDD1, PIEZO1, PIF1, PIGB, PIGBOS1, PIGC, PIGH, PIGM, PIGO, PIGO-AS1, PIGP, PIGQ,
PIGS, PIGU, PIGV, PIGW, PIGX, PIH1D2, PIK3AP1, PIK3CB, PIK3CD, PIK3CD-AS2, PIK3R1, PIK3R2, PIK3R3, PIK3R4, PILRA, PIM1, PIN4, PINK1, PINLYP, PINX1, PIP4K2B, PIP4K2C, PIP4P2, PIP5K1A, PIP5K1B,
PIP5K1C, PIPOX, PISD, PITPNA, PITPNB, PITPNC1, PITPNM2, PITPNM3, PITRM1, PITX1, PITX1-AS1, PITX2, PITX3, PIWIL4, PJA2, PJVK, PKD1L2, PKIA, PKIG, PKM, PKMP3, PKMYT1, PKN1, PKN2, PKN3,
PKNOX1, PKP4, PLA2G12A, PLA2G12B, PLA2G1B, PLA2G4E-AS1, PLA2G4F, PLAAT1, PLAAT5, PLAC1, PLAC9, PLAC9P1, PLAG1, PLAGL1, PLAU, PLAUR, PLBD2, PLCB3, PLCD1, PLCD3, PLCE1, PLCG1, PLCG1-AS1, PLCH1, PLCL1,
PLCXD1, PLCXD3, PLD2, PLD3, PLEC, PLEKHA6, PLEKHA8, PLEKHA8P1, PLEKHB1, PLEKHB2, PLEKHF1, PLEKHG1, PLEKHG2, PLEKHG4, PLEKHG4B, PLEKHG5, PLEKHG6, PLEKHG7, PLEKHH1, PLEKHH3, PLEKHJ1, PLEKHM1, PLEKHO1, PLEKHO2, PLIN3,
PLK3, PLLP, PLOD2, PLOD3, PLPBP, PLPP5, PLPP6, PLPP7, PLPPR2, PLS1, PLS3, PLSCR4, PLTP, PLXDC1, PLXNA1, PLXNA2, PLXNA3, PLXNB1, PLXND1, PM20D2, PMAIP1, PMEPA1, PMF1, PMF1-BGLAP, PMM1,
PMP22, PMS1, PMS2, PMS2P4, PMVK, PNCK, PNISR, PNKD, PNKP, PNMA1, PNMA8A, PNN, PNPLA1, PNPLA2, PNPLA6, PNPLA7, PNPLA8, PNPO, POC1A, POC1B-GALNT4, PODNL1, POFUT3, POFUT4, POGK, POGLUT1,
POGLUT3, POGZ, POLA2, POLD1, POLD3, POLE, POLE3, POLE4, POLG, POLG-DT, POLH, POLI, POLL, POLR1A, POLR1B, POLR1C, POLR1G, POLR2C, POLR2F, POLR2F-AS1, POLR2I, POLR2J4, POLR2K, POLR2L, POLR3A,
POLR3B, POLR3C, POLR3D, POLR3E, POLR3F, POLR3G, POLR3GL, POMP, POMZP3, PON2, POP1, POP4, POP5, POP7, POPDC3, POR, POU2F1, POU2F2, POU3F1, POU3F2, POU4F1, POU4F3, POU6F2, PPA1, PPARA,
PPARG, PPARGC1A, PPARGC1B, PPAT, PPDPF, PPFIA2, PPFIA3, PPFIA4, PPFIBP2, PPHLN1, PPIA, PPIAP46, PPIAP68, PPIB, PPIE, PPIEL, PPIL1, PPIL3, PPIL6, PPIP5K2, PPM1A, PPM1B, PPM1D, PPM1F, PPM1G,
PPM1H, PPM1L, PPME1, PPOX, PPP1CA, PPP1CB, PPP1CC, PPP1R10, PPP1R12A-AS1, PPP1R12B, PPP1R12C, PPP1R13L, PPP1R14B, PPP1R14B-AS1, PPP1R18, PPP1R1A, PPP1R2, PPP1R35, PPP1R37, PPP1R3B, PPP1R3D, PPP1R3E, PPP1R3F, PPP1R42, PPP1R7,
PPP1R9A, PPP2CA, PPP2R1A, PPP2R2A, PPP2R3A, PPP2R3B, PPP2R3C, PPP2R5A, PPP2R5B, PPP2R5C, PPP3CB-AS1, PPP3R1, PPP4C, PPP4R1, PPP4R2, PPP4R3A, PPP5D1P, PPP6C, PPP6R1, PPP6R3, PPRC1, PPT2, PPT2-EGFL8, PQBP1, PRADC1,
PRAG1, PRCP, PRDM1, PRDM10, PRDM10-DT, PRDM15, PRDM16, PRDM16-DT, PRDM5, PRDM6, PRDM6-AS1, PRDM8, PRDX1, PRDX2, PRDX3, PRDX4, PRDX6, PRELID3A, PREPL, PREX1, PREX2, PRG4, PRICKLE1, PRICKLE3, PRIM1,
PRKAA1, PRKAA2, PRKACA, PRKAG2, PRKAR1A, PRKAR2A, PRKAR2A-AS1, PRKAR2B, PRKCA, PRKCB, PRKCE, PRKCG, PRKCH, PRKCI, PRKCQ-AS1, PRKCZ, PRKD2, PRKDC, PRKG1, PRKG2, PRKN, PRKRA, PRKRIP1, PRMT1, PRMT2,
PRMT2IP, PRMT3, PRMT7, PROCA1, PROCR, PROM1, PRORP, PRORSD1P, PROSER2-AS1, PROSER3, PROX1, PROX1-AS1, PRPF31, PRPF38A, PRPF39, PRPF40A, PRPF40B, PRPF6, PRPF8, PRPH, PRPS1, PRPSAP1, PRR11, PRR12, PRR13,
PRR14L, PRR15, PRR3, PRR35, PRR36, PRR5, PRRC1, PRRC2A, PRRC2B, PRRT1, PRRT2, PRRT3, PRRT3-AS1, PRRX1, PRSS16, PRSS2, PRSS22, PRSS23, PRSS35, PRSS36, PRSS3P1, PRSS48, PRSS59P, PRTFDC1, PRUNE2,
PRXL2B, PRXL2C, PSAPL1, PSD3, PSD4, PSEN2, PSENEN, PSG4, PSG8-AS1, PSIP1, PSKH1, PSKH2, PSMA1, PSMA6, PSMA7, PSMB1, PSMB10, PSMB2, PSMB3, PSMB4, PSMB5, PSMB8, PSMB9, PSMC2, PSMC4,
PSMC5, PSMD10, PSMD12, PSMD13, PSMD2, PSMD3, PSMD4, PSMD6, PSMD7, PSMD7-DT, PSME1, PSME2, PSME3, PSME3IP1, PSMF1, PSMG3, PSPH, PSRC1, PSTK, PSTPIP2, PTAR1, PTBP1, PTBP3, PTCD1, PTCD2,
PTCD3, PTCH1, PTDSS1, PTDSS2, PTEN, PTER, PTGER2, PTGER4, PTGES, PTGES3, PTGFRN, PTGIS, PTGR1, PTGS2, PTH1R, PTK2, PTK7, PTMS, PTOV1, PTOV1-AS1, PTP4A1, PTP4A2, PTPA, PTPDC1, PTPN1,
PTPN14, PTPN18, PTPN21, PTPN22, PTPN4, PTPN7, PTPN9, PTPRA, PTPRB, PTPRF, PTPRG-AS1, PTPRH, PTPRS, PTPRU, PTRH1, PTRHD1, PUDP, PUM2, PUM3, PURA, PUS1, PUS10, PUSL1, PVR, PWWP2A,
PXMP2, PXN, PXT1, PYCARD-AS1, PYCR2, PYCR3, PYGO2, PYM1, PYROXD2, QARS1, QKI, QPCT, QPCTL, QRICH1, QRICH2, QSOX1, QTGAL, QTMAN, QTRT2, R3HCC1, R3HCC1L, R3HDM2, R3HDM2-DT, R3HDM4, R3HDML-AS1,
RAB10, RAB11A, RAB11B, RAB11B-AS1, RAB11FIP1, RAB11FIP3, RAB11FIP4, RAB11FIP5, RAB14, RAB15, RAB17, RAB17-DT, RAB1A, RAB1B, RAB21, RAB23, RAB26, RAB27A, RAB28, RAB2A, RAB30, RAB30-DT, RAB32, RAB33A, RAB33B,
RAB34, RAB37, RAB3A, RAB3B, RAB3C, RAB3GAP2, RAB3IL1, RAB40B, RAB40C, RAB5IF, RAB6A, RAB6B, RAB6D, RAB8A, RAB8B, RABAC1, RABEP2, RABGAP1, RABGAP1L, RABGEF1, RABGGTA, RABL6, RACK1, RAD17, RAD18,
RAD21L1, RAD23B, RAD50, RAD51B, RAD52, RAD54L, RAD9A, RAD9B, RAET1E, RAET1G, RAET1K, RAG1, RAI14, RALA, RALGAPA2, RALGAPB, RALGDS, RALY, RALYL, RAMP1, RAN, RANBP1, RANBP10, RANGAP1, RAP1GAP
